GOBP_DNA_INTEGRITY_CHECKPOINT_SIGNALING
Mus musculus, MSigDB 2026.2.Mm, GO biological process

DNA integrity checkpoint signaling

Exact source: GO:0031570

Members (123):
Usp28 Rhno1 Fbxo31 Rps27l Dtx3l Parp9 Cdt1 Rad9b Rfwd3 Mdc1 Foxn3 Eme1 Foxo4 Prkdc Mbtps1 Cdc5lrt8 Trim39 Setmar Mapk14 Ptpn11 Dna2 Hus1b Blm Gigyf2 Chek1
Wdr76 Rnaseh2b Abraxas1 Rnf168 Timeless Ints7 Donson Trp53bp1 Wac Mrnip Taok1 Ticrr Uimc1 Cdc5l Atr Eif2ak4 Mbd4 Fbxo4 Topbp1 Chek2 Prpf19 Cdk5rap3 Hinfp Tiprl Cep63
Babam1 Babam2 Hus1 Clock Syf2 Rad17 Trp53 Nek11 Ccnd1 Taok2 Cdc14b Cry1 Rad9a Fancd2 Ercc6 Sde2 Mus81 Eme2 Lyn Rad1 Zfp830 Cdk1 Atm Brsk1 Tsnax
Cdkn1a Ier3 Clspn Muc1 Cdc5lrt9 Fem1b Rad51 Gnb1l Creb3l1 E2f1 Mbtps2 Nek1 Taok3 Fzr1 Brd4 Dgkz Nbn Brca1 Ccar2 Brcc3 Dtl Cul4a Brcc3dc Tti1 Map3k20
Trex1 Stk38 Msh2 Tipin Ccng1 Atrip H2ax Rpa2 Mre11a Brca2 Ufl1 Etaa1 Atf2 Nop53 Xpc Ppp1r10 Plk1 Nae1 D7Ertd443e Rint1 Triap1 Bard1 Dot1l
